GO term: metalloaminopeptidase activity
Species: Danio rerio
Database: Gene Ontology annotations
Description: Catalysis of the hydrolysis of a single N-terminal amino acid residue from a polypeptide chain by a mechanism in which water acts as a nucleophile, one or two metal ions hold the water molecule in place, and charged amino acid side chains are ligands for the metal ions.
Identifier: GO:0070006
Parent terms: is a aminopeptidase activity; is a metalloexopeptidase activity
Aspect: molecular function
Evidence codes: IBA biological aspect of ancestor; IEA electronic annotation

Genes annotated directly (2):
- metap1 (methionyl aminopeptidase 1): enables, IEA; IBA
- metap1d (methionyl aminopeptidase type 1D (mitochondrial)): enables, IEA; IBA

Genes annotated directly: enables, IBA (9):
anpeplb, dnpep, enpep, erap1a, erap1b, npepps, rnpepl1, trhde.1, trhde.2

Genes annotated directly: enables, IEA (5):
- aopep (aminopeptidase O (putative))
- xpnpep2 (X-prolyl aminopeptidase (aminopeptidase P) 2, membrane-bound)
- xpnpep1 (X-prolyl aminopeptidase (aminopeptidase P) 1, soluble)
- lap3 (leucine aminopeptidase 3)
- metap2a (methionyl aminopeptidase 2a)
